ATP citrate synthase activity
Candida tropicalis MYA-3404, Gene Ontology annotations

Catalysis of the reaction: acetyl-CoA + ADP + H+ + oxaloacetate + phosphate = ATP + citrate + CoA.

Identifier: GO:0003878
Synonyms: ATP-citrate (pro-S)-lyase activity
Parent terms: is a acyltransferase activity, acyl groups converted into alkyl on transfer
Aspect: molecular function
Evidence codes: IEA electronic annotation

Genes annotated directly (1):
- LSC1 (succinate--CoA ligase (GDP-forming) subunit alpha): enables, IEA
